GO term: response to monoamine
Species: Homo sapiens
Database: Gene Ontology annotations
Description: Any process that results in a change in state or activity of a cell or an organism (in terms of movement, secretion, enzyme production, gene expression, etc.) as a result of a monoamine stimulus. A monoamine is any of a group of molecular messengers that contain one amino group that is connected to an aromatic ring by ethylene group (-CH2-CH2-). Monoamines are derived from the aromatic amino acids phenylalanine, tyrosine, histidine and tryptophan.
Identifier: GO:0071867
Synonyms: response to monoamine stimulus
Parent terms: is a response to nitrogen compound
Child terms with annotated genes: cellular response to monoamine stimulus (49); response to catecholamine (48); response to serotonin (3)
Aspect: biological process
Evidence codes: IEA electronic annotation

Genes annotated directly (1):
- GNAO1 (G protein subunit alpha o1): involved in, IEA

Further genes annotated to more specific terms (49):
- GNA14 (G protein subunit alpha 14)
- HTR1A (5-hydroxytryptamine receptor 1A)
- GNAL (G protein subunit alpha L)
- DRD5 (dopamine receptor D5)
- ADCY6 (adenylate cyclase 6)
- DRD3 (dopamine receptor D3)
- RNLS (renalase, FAD dependent amine oxidase)
- HTR3C (5-hydroxytryptamine receptor 3C)
- HTR7 (5-hydroxytryptamine receptor 7)
- MIR17 (microRNA 17)
- HTR2A (5-hydroxytryptamine receptor 2A)
- SLC1A1 (solute carrier family 1 member 1)
- SULT1A3 (sulfotransferase family 1A member 3)
- RGS9 (regulator of G protein signaling 9)
- SRD5A1 (steroid 5 alpha-reductase 1)
- LRRK2 (leucine rich repeat kinase 2)
- GNAI1 (G protein subunit alpha i1)
- SLC6A4 (solute carrier family 6 member 4)
- GNG2 (G protein subunit gamma 2)
- HTR3B (5-hydroxytryptamine receptor 3B)
- DRD2 (dopamine receptor D2)
- GNB5 (G protein subunit beta 5)
- NR4A3 (nuclear receptor subfamily 4 group A member 3)
- HTR6 (5-hydroxytryptamine receptor 6)
- HTR4 (5-hydroxytryptamine receptor 4)
- FLNA (filamin A)
- HTR3E (5-hydroxytryptamine receptor 3E)
- MBD2 (methyl-CpG binding domain protein 2)
- ABL1 (ABL proto-oncogene 1, non-receptor tyrosine kinase)
- DRD1 (dopamine receptor D1)
- HTR2C (5-hydroxytryptamine receptor 2C)
- HTR2B (5-hydroxytryptamine receptor 2B)
- APP (amyloid beta precursor protein)
- SIN3A (SIN3 transcription regulator family member A)
- DRD4 (dopamine receptor D4)
- APLP1 (amyloid beta precursor like protein 1)
- PTGER1 (prostaglandin E receptor 1)
- GNA11 (G protein subunit alpha 11)
- ARRB2 (arrestin beta 2)
- HTR3A (5-hydroxytryptamine receptor 3A)
- HTR3D (5-hydroxytryptamine receptor 3D)
- GNB1 (G protein subunit beta 1)
- GSK3B (glycogen synthase kinase 3 beta)
- PRKD1 (protein kinase D1)
- GNAS (GNAS complex locus)
- GSK3A (glycogen synthase kinase 3 alpha)
- AKT1 (AKT serine/threonine kinase 1)
- PRKN (parkin RBR E3 ubiquitin protein ligase)
- TGM2 (transglutaminase 2)
